microRNA set: ureter development (GO:0072189)
Species: Rattus norvegicus
Database: miEAA, GO Annotations indirect mature

microRNAs (1):
rno-miR-101a-3p
